GO term: positive regulation of mismatch repair
Species: Bos taurus
Database: Gene Ontology annotations
Description: Any process that activates or increases the frequency, rate or extent of mismatch repair.
Identifier: GO:0032425
Synonyms: up regulation of mismatch repair; up-regulation of mismatch repair; upregulation of mismatch repair
Parent terms: is a regulation of mismatch repair; is a positive regulation of DNA repair
Regulates: positively regulates mismatch repair
Aspect: biological process
Evidence codes: IEA electronic annotation

Genes annotated directly (2):
- HDAC10 (histone deacetylase 10): involved in, IEA
- PRKCG (protein kinase C gamma): involved in, IEA
